GO term: Arp2/3 protein complex
Species: Bos taurus
Database: Gene Ontology annotations
Description: A stable protein complex that contains two actin-related proteins, Arp2 and Arp3, and five novel proteins (ARPC1-5), and functions in the nucleation of branched actin filaments.
Identifier: GO:0005885
Parent terms: is a protein-containing complex; part of actin cytoskeleton
Aspect: cellular component
Evidence codes: IBA biological aspect of ancestor; IEA electronic annotation; ISS sequence or structural similarity

Genes annotated directly (7):
- A0ABI0NK72: part of, IEA
- ACTR2 (actin related protein 2): part of, ISS; IBA
- ACTR3 (actin related protein 3): part of, ISS; IBA
- ACTR3B (actin related protein 3B): part of, IEA
- ARPC1B (actin related protein 2/3 complex subunit 1B): part of, IEA; IBA
- ARPC5 (actin related protein 2/3 complex subunit 5): part of, IEA; IBA; ISS
- ARPC5L (actin related protein 2/3 complex subunit 5 like): part of, IEA; IBA

Genes annotated directly: part of, IEA; ISS; IBA (4):
ARPC2, ARPC1A, ARPC3, ARPC4
